Organism: Rattus norvegicus
Source: Rat Genome Database Pathway Ontology annotations
Evidence codes: ISO sequence orthology

Genes annotated directly: ISO from SMPDB (59):
- Abcc8 (ATP binding cassette subfamily C member 8)
- Abcc9 (ATP binding cassette subfamily C member 9)
- Adrb1 (adrenoceptor beta 1)
- Agtr1a (angiotensin II receptor, type 1a)
- Atp1a1 (ATPase Na+/K+ transporting subunit alpha 1)
- Atp1a2 (ATPase Na+/K+ transporting subunit alpha 2)
- Atp1a3 (ATPase Na+/K+ transporting subunit alpha 3)
- Atp1a4 (ATPase Na+/K+ transporting subunit alpha 4)
- Atp1b1 (ATPase Na+/K+ transporting subunit beta 1)
- Atp1b2 (ATPase Na+/K+ transporting subunit beta 2)
- Atp1b3 (ATPase Na+/K+ transporting subunit beta 3)
- Atp1b4 (ATPase Na+/K+ transporting family member beta 4)
- Atp2a2 (ATPase sarcoplasmic/endoplasmic reticulum Ca2+ transporting 2)
- Cacna1c (calcium voltage-gated channel subunit alpha1 C)
- Cacna1g (calcium voltage-gated channel subunit alpha1 G)
- Cacna1h (calcium voltage-gated channel subunit alpha1 H)
- Cacna2d2 (calcium voltage-gated channel auxiliary subunit alpha2delta 2)
- Cacnb1 (calcium voltage-gated channel auxiliary subunit beta 1)
- Calm1 (calmodulin 1)
- Chrm2 (cholinergic receptor, muscarinic 2)
- Dlg1 (discs large MAGUK scaffold protein 1)
- Fxyd2 (FXYD domain-containing ion transport regulator 2)
- Hcn4 (hyperpolarization activated cyclic nucleotide-gated potassium channel 4)
- Itpr1 (inositol 1,4,5-trisphosphate receptor, type 1)
- Kcna5 (potassium voltage-gated channel subfamily A member 5)
- Kcnd3 (potassium voltage-gated channel subfamily D member 3)
- Kcne1 (potassium voltage-gated channel subfamily E regulatory subunit 1)
- Kcne2 (potassium voltage-gated channel subfamily E regulatory subunit 2)
- Kcnh2 (potassium voltage-gated channel subfamily H member 2)
- Kcnip2 (potassium voltage-gated channel interacting protein 2)
- Kcnj11 (potassium inwardly-rectifying channel, subfamily J, member 11)
- Kcnj2 (potassium inwardly-rectifying channel, subfamily J, member 2)
- Kcnj3 (potassium inwardly-rectifying channel, subfamily J, member 3)
- Kcnj4 (potassium inwardly-rectifying channel, subfamily J, member 4)
- Kcnj5 (potassium inwardly-rectifying channel, subfamily J, member 5)
- Kcnj8 (potassium inwardly-rectifying channel, subfamily J, member 8)
- Kcnk1 (potassium two pore domain channel subfamily K member 1)
- Kcnq1 (potassium voltage-gated channel subfamily Q member 1)
- Mylk (myosin light chain kinase)
- Plcb1 (phospholipase C beta 1)
- Pln (phospholamban)
- Prkaca (protein kinase cAMP-activated catalytic subunit alpha)
- Prkar1a (protein kinase cAMP-dependent type I regulatory subunit alpha)
- Ryr2 (ryanodine receptor 2)
- Scn5a (sodium voltage-gated channel alpha subunit 5)
- Slc8a1 (solute carrier family 8 member A1)
- Snta1 (syntrophin, alpha 1)
- Sntb1 (syntrophin, beta 1)
- Sntb2 (syntrophin, beta 2)
- Tnnc1 (troponin C1, slow skeletal and cardiac type)
- Tnnc2 (troponin C2, fast skeletal type)
- Tnni1 (troponin I1, slow skeletal type)
- Tnni2 (troponin I2, fast skeletal type)
- Tnni3 (troponin I3, cardiac type)
- Tnnt1 (troponin T1, slow skeletal type)
- Tnnt2 (troponin T2, cardiac type)
- Tnnt3 (troponin T3, fast skeletal type)
- Tpm1 (tropomyosin 1)
- Tpm2 (tropomyosin 2)

Pathway: quinidine pharmacodynamics pathway
The pathway of quinidine-target interaction and of the biochemical or physiological responses to drug. Its primary action is blocking the fast inward sodium current. However, it can impact on other currents and channels, such as the slow inward calcium, the rapid and slow components of the delayed potassium, and the inward potassium rectifier currents, and the ATP-sensitive potassium channel. Genetic variations can cause differences in the response of the organism to the drug.
Identifier: PW:0001851
Parent terms: is a quinidine drug pathway
